Organism: Homo sapiens
Source: SMPDB, Enrichment Map gene sets

Genes (37):
- PPAT (phosphoribosyl pyrophosphate amidotransferase)
- XDH (xanthine dehydrogenase)
- NT5C2 (5'-nucleotidase, cytosolic II)
- ATAD1 (ATPase family AAA domain containing 1)
- ADSL (adenylosuccinate lyase)
- PDE4D (phosphodiesterase 4D)
- GMPR (guanosine monophosphate reductase)
- PRPS1L1 (phosphoribosyl pyrophosphate synthetase 1 like 1)
- ADCY2 (adenylate cyclase 2)
- AK1 (adenylate kinase 1)
- PFAS (phosphoribosylformylglycinamidine synthase)
- ATIC (5-aminoimidazole-4-carboxamide ribonucleotide formyltransferase/IMP cyclohydrolase)
- AMPD1 (adenosine monophosphate deaminase 1)
- HPRT1 (hypoxanthine phosphoribosyltransferase 1)
- NUDT2 (nudix hydrolase 2)
- IMPDH1 (inosine monophosphate dehydrogenase 1)
- ITPA (inosine triphosphatase)
- PDE10A (phosphodiesterase 10A)
- GMPS (guanosine monophosphate synthase)
- ADA (adenosine deaminase)
- RRM2 (ribonucleotide reductase regulatory subunit M2)
- ENTPD5 (ectonucleoside triphosphate diphosphohydrolase 5)
- GUCY1A2 (guanylate cyclase 1 soluble subunit alpha 2)
- GDA (guanine deaminase)
- GART (phosphoribosylglycinamide formyltransferase, phosphoribosylglycinamide synthetase, phosphoribosylaminoimidazole synthetase)
- NUDT5 (nudix hydrolase 5)
- ADSS2 (adenylosuccinate synthase 2)
- PAICS (phosphoribosylaminoimidazole carboxylase and phosphoribosylaminoimidazolesuccinocarboxamide synthase)
- TXN (thioredoxin)
- RRM1 (ribonucleotide reductase catalytic subunit M1)
- GUK1 (guanylate kinase 1)
- GUCY1B1 (guanylate cyclase 1 soluble subunit beta 1)
- PNP (purine nucleoside phosphorylase)
- NME6 (NME/NM23 nucleoside diphosphate kinase 6)
- ENTPD8 (ectonucleoside triphosphate diphosphohydrolase 8)
- DGUOK (deoxyguanosine kinase)
- APRT (adenine phosphoribosyltransferase)

Pathway: Lesch-Nyhan Syndrome (LNS)
Identifier: SMP0000364
